Organism: Rattus norvegicus
Source: miEAA, GO Annotations indirect mature

microRNAs (1):
- rno-miR-29b-3p

microRNA set: vascular endothelial cell proliferation (GO:0101023)
